Organism: Homo sapiens
Source: Harmonizome dataset Roadmap Epigenomics Histone Modification Site Profiles
Set type: histone modification site profile
Association: gene-histone modification site profile associations by modification of histone near gene in cell or tissue
Measurement: histone DNA-binding by ChIP-seq

Genes (163):
ABHD16B, ACY1, AGRP, AIFM2, ARL6IP4, B3GALT5, C12orf76, CATSPERQ, CBY3, CDR1, CFAP119, CHST5, CLEC4A, CMTM1, CNOT2, CYP3A5, DDAH2, DLEU2L, DLGAP3, DNAJB9, DTX2P1-UPK3BP1-PMS2P11, EIF2B4, FAM174C, FBXL6, FLRT1,
FREY1, GAL3ST1, GANAB, GHRLOS, GNB3, HDHD2, HIGD1C, HTRA4, IFRD2, IMPDH2, KBTBD4, LDHAL6B, LINC00294, LINC00515, LOC100505716, LOC100506469, LOC100507472, LOC653160, LOC728024, LXN, METTL25B, MIR103A1, MIR103B1, MIR1197, MIR124-2,
MIR1288, MIR135A1, MIR138-1, MIR153-2, MIR186, MIR21, MIR23B, MIR27B, MIR29C, MIR3162, MIR323A, MIR374B, MIR374C, MIR380, MIR3941, MIR421, MIR4296, MIR4305, MIR4315-1, MIR4315-2, MIR4498, MIR4632, MIR4653, MIR4672, MIR4685,
MIR4691, MIR4712, MIR4721, MIR4731, MIR4743, MIR4762, MIR4769, MIR4777, MIR4786, MIR5047, MIR671, MIR744, MRS2P2, MTA2, NCOA1, NDUFS3, NRON, OR10AD1, PCDHGA1, PCDHGA11, PCDHGB6, PCDHGB8P, PIK3C2B, PLAC8L1, POLR1H,
POMGNT1, PSMC3IP, RIC8A, RPL13P5, SCARNA5, SCGB2B3P, SDHD, SELENOH, SF3B4, SLC25A41, SLC52A2, SLFNL1, SNHG9, SNORA10, SNORA11, SNORA5A, SNORA5C, SNORA62, SNORA70, SNORA70D, SNORA72, SNORA74B, SNORA78, SNORD115-23, SNORD115-43,
SNORD116-16, SNORD116-7, SNORD119, SNORD11B, SNORD138, SNORD15B, SNORD1A, SNORD1B, SNORD22, SNORD23, SNORD31, SNORD32A, SNORD33, SNORD34, SNORD35A, SNORD42A, SNORD4B, SNORD58C, SNORD63, SNORD66, SNORD83B, SNORD88B, SNORD97, SNX17, TAF10,
TBCB, TDRD6, THAP5, TIMM8B, TRUB2, UBL4A, YY2, ZBED10P, ZMAT2, ZNF17, ZNF446, ZNF8, ZSCAN16

Gene list: H3K36me3_Brain Inferior Temporal Lobe
